Set: No major dietary changes in last 5 years 1538 0
Species: Homo sapiens
Database: Enrichr library UK Biobank GWAS v1
Set type: genes mapped to variants associated with a trait
Resource: https://www.ukbiobank.ac.uk/tag/gwas/

Genes (16):
LYRM4, MACF1, GPR101, FTO, APOE, RNF5, TMEM219, WDCP, ACO2, TEF, SPPL2C, CPS1, DUSP19, HLA-B, NEGR1, APOC1
